# Export Of Viral Ribonucleoproteins From Nucleus R-HSA-168274

Organism: Homo sapiens
Source: Enrichr library Reactome 2022
Set type: genes taking part in a curated pathway
Resource: https://reactome.org/download-data

Genes (36):
- AAAS (aladin WD repeat nucleoporin)
- BLOC1S6 (biogenesis of lysosomal organelles complex 1 subunit 6)
- GNL3 (G protein nucleolar 3)
- HSPA1A (heat shock protein family A (Hsp70) member 1A)
- NDC1 (NDC1 transmembrane nucleoporin)
- NUP107 (nucleoporin 107)
- NUP133 (nucleoporin 133)
- NUP153 (nucleoporin 153)
- NUP155 (nucleoporin 155)
- NUP160 (nucleoporin 160)
- NUP188 (nucleoporin 188)
- NUP205 (nucleoporin 205)
- NUP210 (nucleoporin 210)
- NUP214 (nucleoporin 214)
- NUP35 (nucleoporin 35)
- NUP37 (nucleoporin 37)
- NUP42 (nucleoporin 42)
- NUP43 (nucleoporin 43)
- NUP50 (nucleoporin 50)
- NUP54 (nucleoporin 54)
- NUP58 (nucleoporin 58)
- NUP62 (nucleoporin 62)
- NUP85 (nucleoporin 85)
- NUP88 (nucleoporin 88)
- NUP93 (nucleoporin 93)
- NUP98 (nucleoporin 98 and 96 precursor)
- PBRM1 (polybromo 1)
- POM121 (POM121 transmembrane nucleoporin)
- POM121C (POM121 transmembrane nucleoporin C)
- RAN (RAN, member RAS oncogene family)
- RANBP2 (RAN binding protein 2)
- RNASE7 (ribonuclease A family member 7)
- SEC13 (SEC13 homolog, nuclear pore and COPII component)
- SEH1L (SEH1 like nucleoporin)
- TPR (translocated promoter region, nuclear basket protein)
- XPO1 (exportin 1)
